# Tbhpbo

Organism: Homo sapiens
Source: DSigDB
Evidence: ChEMBL activity

Targets (1):
- EHMT2 (euchromatic histone lysine methyltransferase 2): Potency 1122.0 nM
